# regulation of cell growth

Organism: Caenorhabditis elegans
Source: Gene Ontology annotations
Aspect: biological process
Evidence codes: IMP mutant phenotype; ISS sequence or structural similarity

Any process that modulates the frequency, rate, extent or direction of cell growth.

Genes annotated directly (2):
- tfg-1 (Protein tfg-1): involved in, IMP PMID:18635357
- lmtr-2 (Ragulator complex protein LAMTOR2 homolog): involved in, ISS

Further genes annotated to more specific terms (52):
- cebp-1 (CCAAT/enhancer-binding protein homolog 1)
- ceh-17 (Homeobox protein ceh-17)
- clec-38 (C-type lectin domain-containing protein 38)
- crml-1 (CARMIL pleckstrin homology domain-containing protein)
- daf-11 (Receptor-type guanylate cyclase daf-11;guanylate cyclase)
- der-2 (Derlin-2)
- dlk-1 (Mitogen-activated protein kinase kinase kinase dlk-1)
- dma-1 (LRRCT domain-containing protein)
- efa-6 (Exchange factor for Arf-6)
- egl-4 (cGMP-dependent protein kinase;cGMP-dependent protein kinase egl-4)
- ets-4 (Transcription factor ets-4)
- fsn-1 (F-box/SPRY domain-containing protein 1)
- glo-4 (X-linked retinitis pigmentosa GTPase regulator homolog)
- grdn-1 (Girdin homolog)
- hlh-3 (Helix-loop-helix protein 3)
- ima-3 (Importin subunit alpha-3)
- kin-20 (Casein kinase I isoform delta)
- kpc-1 (Furin-like protease kpc-1)
- lect-2 (Leukocyte cell-derived chemotaxin-2 homolog)
- let-756 (Protein let-756)
- mak-2 (MAP kinase-activated protein kinase mak-2)
- mek-1 (Dual specificity mitogen-activated protein kinase kinase mek-1)
- mel-26 (Protein maternal effect lethal 26;Protein roadkill)
- mig-32 (Polycomb group RING finger protein 3 homolog mig-32)
- mkk-4 (MAP kinase kinase mkk-4)
- mlk-1 (Mitogen-activated protein kinase kinase kinase mlk-1)
- mnr-1 (Menorin)
- pmk-3 (Mitogen-activated protein kinase pmk-3;mitogen-activated protein kinase)
- png-1 (Peptide-N(4)-(N-acetyl-beta-glucosaminyl)asparagine amidase)
- ppm-2 (putative protein phosphatase 2C T23F11.1)
- rig-6 (Contactin rig-6)
- rpm-1 (E3 ubiquitin-protein ligase rpm-1)
- sad-1 (Serine/threonine kinase SAD-1)
- sax-1 (Serine/threonine-protein kinase sax-1)
- slt-1 (Slit homolog 1 protein)
- sma-2 (Dwarfin sma-2;MH2 domain-containing protein)
- sma-4 (Dwarfin sma-4;MH2 domain-containing protein)
- sma-5 (Mitogen-activated protein kinase sma-5;Protein kinase domain-containing protein)
- swan-1 (WD_REPEATS_REGION domain-containing protein)
- tax-2 (Cyclic nucleotide-binding domain-containing protein)
- tax-4 (Cyclic nucleotide-gated channel)
- ttx-3 (LIM/homeobox protein ttx-3)
- unc-104 (Kinesin-like protein unc-104)
- unc-119 (Protein unc-119)
- unc-40 (Netrin receptor unc-40)
- unc-5 (Netrin receptor unc-5)
- unc-51 (Serine/threonine-protein kinase unc-51)
- unc-53 (Adapter protein unc-53;Calponin-homology (CH) domain-containing protein)
- unc-69 (Short coiled-coil protein;Short coiled-coil protein homolog)
- unc-76 (MitMem_reg domain-containing protein;UNC-76)
- vhp-1 (Tyrosine-protein phosphatase vhp-1;protein-tyrosine-phosphatase)
- zag-1 (Zinc finger E-box-binding homeobox protein zag-1)

Identifier: GO:0001558
Parent terms: is a regulation of growth; is a regulation of cellular component organization
Regulates: regulates cell growth
Child terms with annotated genes: positive regulation of cell growth (20); negative regulation of cell growth (13); regulation of extent of cell growth (40); regulation of dendrite extension (5)
